Organism: Homo sapiens
Source: miEAA, miRTarBase mature

microRNAs (96):
hsa-miR-6799-5p, hsa-miR-4794, hsa-miR-4279, hsa-miR-7702, hsa-miR-24-3p, hsa-miR-211-5p, hsa-miR-4738-3p, hsa-miR-5690, hsa-miR-6502-3p, hsa-miR-3689b-3p, hsa-miR-675-5p, hsa-miR-3173-3p, hsa-miR-890, hsa-miR-6891-5p, hsa-miR-1247-3p, hsa-miR-3689a-3p, hsa-miR-6895-5p, hsa-miR-4327, hsa-miR-383-3p, hsa-miR-6516-5p, hsa-miR-665, hsa-miR-6511a-5p, hsa-miR-4683, hsa-miR-5197-5p, hsa-miR-7106-5p,
hsa-miR-4793-5p, hsa-miR-7977, hsa-miR-6756-3p, hsa-miR-4466, hsa-miR-4713-5p, hsa-miR-6788-5p, hsa-miR-6785-5p, hsa-miR-7113-3p, hsa-miR-4768-3p, hsa-miR-204-5p, hsa-miR-4722-5p, hsa-miR-4478, hsa-miR-6499-3p, hsa-miR-485-5p, hsa-miR-4649-3p, hsa-miR-8073, hsa-miR-6808-5p, hsa-miR-629-3p, hsa-miR-4786-5p, hsa-miR-4779, hsa-miR-4684-5p, hsa-miR-455-3p, hsa-miR-6780a-5p, hsa-miR-30c-1-3p, hsa-miR-6883-5p,
hsa-miR-764, hsa-miR-3612, hsa-miR-6779-5p, hsa-miR-1292-3p, hsa-miR-4284, hsa-miR-5006-3p, hsa-miR-6745, hsa-miR-363-5p, hsa-miR-30b-3p, hsa-miR-6832-3p, hsa-miR-4524b-3p, hsa-miR-4728-5p, hsa-miR-6891-3p, hsa-miR-6072, hsa-miR-30c-2-3p, hsa-miR-3675-3p, hsa-miR-1827, hsa-miR-887-5p, hsa-miR-4287, hsa-miR-6888-5p, hsa-miR-7160-5p, hsa-miR-3689c, hsa-miR-6867-3p, hsa-miR-4726-5p, hsa-miR-1273h-5p,
hsa-miR-3622b-5p, hsa-miR-149-3p, hsa-miR-3929, hsa-miR-4755-5p, hsa-miR-3165, hsa-miR-650, hsa-miR-623, hsa-miR-4640-5p, hsa-miR-4469, hsa-miR-4537, hsa-miR-6884-5p, hsa-miR-664a-5p, hsa-miR-1910-3p, hsa-miR-4685-3p, hsa-miR-4746-3p, hsa-miR-940, hsa-miR-6893-5p, hsa-miR-4252, hsa-miR-3127-3p, hsa-miR-4433a-3p, hsa-miR-221-5p

microRNA set: ZSCAN22
